vena cava
Mus musculus, Alliance of Genome Resources curated wild-type expression

Identifier: EMAPA:18415
Parent terms: is a venous blood vessel; is a great vessel of heart
Child terms with annotated genes: inferior vena cava (9); superior vena cava (19)
Aspect: anatomical structure

Genes expressed here (34):
- Acta2 (actin alpha 2, smooth muscle, aorta): (TS25, immunohistochemistry) PMID:21948713
- Adipor1 (adiponectin receptor 1): (TS20, RNA in situ) PMID:15939384
- Myl7 (myosin, light polypeptide 7, regulatory): (TS22, RNA in situ) PMID:10679931
- Plpp3 (phospholipid phosphatase 3): (TS21, knock-in reporter) PMID:19123136
- Synpo2l (synaptopodin 2-like): (TS25, immunohistochemistry) PMID:21948713
- Gja5 (gap junction protein, alpha 5): (TS19, RNA in situ) PMID:16709898
- Shox2 (SHOX homeobox 2): (TS20, RNA in situ) PMID:20457925
- Timp3 (tissue inhibitor of metalloproteinase 3): (TS28, northern) PMID:9285822
- Csrp2 (cysteine and glycine-rich protein 2): (TS28, northern) PMID:9815145
- Kcne1 (potassium voltage-gated channel, Isk-related subfamily, member 1): (TS27, knock-in reporter) PMID:12741710
- Kdr (kinase insert domain protein receptor): (TS22, RNA in situ) PMID:9510027
- Csrp1 (cysteine and glycine-rich protein 1): (TS28, northern) PMID:9815145
- Myh6 (myosin, heavy polypeptide 6, cardiac muscle, alpha): (TS22, RNA in situ) PMID:10679931; (TS24, RNA in situ) PMID:10679931
- Vsnl1 (visinin-like 1): (TS22, immunohistochemistry) PMID:22138150; (TS22, RNA in situ) PMID:22138150
- Timp1 (tissue inhibitor of metalloproteinase 1): (TS28, northern) PMID:9285822
- Ccn2 (cellular communication network factor 2): (TS22, RNA in situ) PMID:12712324
- Tll1 (tolloid-like): (TS20, RNA in situ) PMID:10331975
- 6720475J19Rik (RIKEN cDNA 6720475J19 gene): (TS23, RNA in situ) PMID:21267068
- S1pr3 (sphingosine-1-phosphate receptor 3): (TS22, RNA in situ) PMID:9931453
- Csrp3 (cysteine and glycine-rich protein 3): (TS28, northern) PMID:9815145
- Cracd (capping protein inhibiting regulator of actin): (TS22, RNA in situ) PMID:31234534
- Hcn4 (hyperpolarization-activated, cyclic nucleotide-gated K+ 4): (TS20, RNA in situ) PMID:20457925; (TS28, RNA in situ) PMID:14643687
- Pdgfra (platelet derived growth factor receptor, alpha polypeptide): (TS22, RNA in situ) PMID:7502236
- Myl1 (myosin, light polypeptide 1): (TS20, RNA in situ) PMID:9689582
- Myl4 (myosin, light polypeptide 4): (TS24, RNA in situ) PMID:10679931; (TS22, RNA in situ) PMID:10679931
- Procr (protein C receptor, endothelial): (TS26, immunohistochemistry) PMID:12195698; (TS24, immunohistochemistry) PMID:12195698; 1 more
- Ptprm (protein tyrosine phosphatase receptor type M): (TS22, RNA in situ) PMID:9510027
- Scube2 (signal peptide, CUB domain, EGF-like 2): (TS22, RNA in situ) PMID:21822616; (TS23, RNA in situ) PMID:21822616; 1 more
- Pdgfc (platelet-derived growth factor, C polypeptide): (TS22, immunohistochemistry) PMID:11744381
- Lyve1 (lymphatic vessel endothelial hyaluronan receptor 1): (TS19, immunohistochemistry) PMID:18816838
- Kcnh2 (potassium voltage-gated channel, subfamily H (eag-related), member 2): (TS24, immunohistochemistry) PMID:11557234
- Efnb2 (ephrin B2): (TS22, knock-in reporter) PMID:22354871
- Cxcl12 (C-X-C motif chemokine ligand 12): (TS27, immunohistochemistry) PMID:19462459
- Timp2 (tissue inhibitor of metalloproteinase 2): (TS28, northern) PMID:9285822

Further genes annotated to more specific terms (16):
Actc1, Tagln2, Pdcd10, Prrx1, Tbx5, Tmod1, Krit1, Abhd2, Glmn, Ccm2, Mir154, Pdlim7, Adam8, Fxn, Gata6, Atp2a2
